Set: GOMF_XENOBIOTIC_TRANSMEMBRANE_TRANSPORTER_ACTIVITY
Species: Homo sapiens
Database: MSigDB 2026.2.Hs, GO molecular function
Description: xenobiotic transmembrane transporter activity
Exact source: GO:0042910

Members (29):
SLC37A3, SLC2A1, ABCC1, SLC67A1, SLC19A1, ABCC4, SLC31A1, ABCB5, ABCA3, RALBP1, ABCC10, ABCB11, SLC43A3, ABCC11, SLC46A1, ABCC5, ABCG2, ABCB1, SLC22A2, ABCC3, ABCC2, ATRAID, SLC22A8, SLC22A6, SLC17A3,
SLC47A2, SLC47A1, SLC22A1, ABCA8
